Organism: Macaca mulatta
Source: Gene Ontology annotations
Aspect: biological process
Evidence codes: IEA electronic annotation

Genes annotated directly (1):
- SLC6A1 (solute carrier family 6 member 1): involved in, IEA

GO term: gamma-aminobutyric acid reuptake
The uptake of gamma-aminobutyric acid (GABA, 4-aminobutyrate) by neurons or glial cells. This process leads to inactivation and recycling of neurotransmitters.
Identifier: GO:0051936
Synonyms: GABA reuptake; gamma-aminobutyric acid uptake involved in synaptic transmission
Parent terms: is a gamma-aminobutyric acid transport; is a amino acid neurotransmitter reuptake
